nuclear histone mRNA catabolic process
Mus musculus, Gene Ontology annotations

The chemical reactions and pathways resulting in the breakdown of histone messenger RNA (mRNA) within the nucleus.

Identifier: GO:0071045
Parent terms: is a histone mRNA catabolic process
Aspect: biological process
Evidence codes: IEA electronic annotation; ISO sequence orthology

Genes annotated directly (1):
- Ssb (small RNA binding exonuclease protection factor La): involved in, IEA; ISO
